# primary endosperm cell, seed

Organism: Oryza sativa
Source: Plant Cell Marker DataBase
Tissue: seed

Markers, experimental evidence (1):
- LOC_Os12g43550: PMID 21105928

Plant Ontology: PO:0000038
